Organism: Homo sapiens
Source: miEAA, GO Annotations indirect mature

microRNAs (30):
- hsa-miR-1-3p
- hsa-miR-1180-3p
- hsa-miR-182-3p
- hsa-miR-200c-5p
- hsa-miR-218-5p
- hsa-miR-26b-5p
- hsa-miR-3939
- hsa-miR-4724-3p
- hsa-miR-4777-5p
- hsa-miR-5189-3p
- hsa-miR-518d-5p
- hsa-miR-518e-5p
- hsa-miR-518f-5p
- hsa-miR-519a-5p
- hsa-miR-519b-5p
- hsa-miR-519c-5p
- hsa-miR-520c-5p
- hsa-miR-522-5p
- hsa-miR-523-5p
- hsa-miR-526a-5p
- hsa-miR-550a-3p
- hsa-miR-603
- hsa-miR-6508-5p
- hsa-miR-652-5p
- hsa-miR-6732-3p
- hsa-miR-6760-3p
- hsa-miR-6782-3p
- hsa-miR-8067
- hsa-miR-8485
- hsa-miR-890

microRNA set: platelet dense granule (GO:0042827)
